Chromophil renal cell carcinoma
Homo sapiens, Enrichr library Rare Diseases GeneRIF ARCHS4 Predictions

Set type: genes associated with a disease
Resource: https://www.ncbi.nlm.nih.gov/gene/about-generif

Genes (200):
SRC, DLST, ATP13A3, SLC39A7, AKT1S1, FBRS, GCN1, ZSWIM8, KDM5C, PLXND1, OGFR, ADAM15, RAB1B, TRAF7, MOGS, PICALM, ERF, LASP1, PCNX3, ACIN1, RRBP1, MGAT1, FOSL2, CANT1, PTPN1,
LRRC59, GRINA, BAG6, CLUH, CLCN7, EIF4G1, CEBPB, LMNA, LRP10, INF2, GNB2, SQSTM1, MAN2B1, PLCB3, FURIN, CYFIP1, MAPKAPK2, GRN, TMEM63B, PPP6R1, GNS, PLEKHM2, PFKFB3, RELB, SDF4,
ANXA11, PACSIN2, NFKB2, MINK1, TMEM127, ELF4, KDM2A, CAPNS1, NACC1, SLC4A2, FLNA, ZC3H12A, TBC1D2B, NPLOC4, BCL3, DNM2, INTS1, CMTR1, SZRD1, CENPB, EHD1, APLP2, EHBP1L1, CALR, ANKRD52,
NAGLU, MYOF, ATXN2L, TGOLN2, NFE2L1, TICAM1, RAB5C, UPF1, RAD23B, APH1A, ZNF865, PRKCSH, WDR81, TPM4, INPPL1, PRRC2A, TRIP10, SNX9, NUCB1, TLN1, NECTIN2, HDLBP, TBC1D9B, MYO1C, NOTCH2,
MYH9, CHPF2, TNS3, CIC, FLII, ABCD1, PXN, SEC61A1, ERGIC1, FAM120A, MMP14, GPR107, LAMP1, GNAI2, PVR, REXO1, MVP, RAPGEF1, SURF4, SEPTIN9, CAPN1, TAOK2, TFE3, ABCC1, AKT1,
TRAPPC10, TPCN1, LAMB2, IGF2R, ECE1, SBNO2, ISY1-RAB43, SMG5, MYO1E, CTNNA1, ACTN1, NCOR2, ZC3H7B, GANAB, B4GALT5, SLC38A10, BLTP2, TMEM259, ARAP1, WDR1, CARM1, IL13RA1, TPD52L2, GAA, PIM3,
CNOT12, VASP, GAK, NOP9, P4HB, MGAT4B, GATAD2A, CERS2, PLXNB2, RAB35, TRIM25, KHNYN, PPARD, PIEZO1, CLPTM1, HELZ2, HNRNPUL1, TNIP1, TMBIM1, ARHGEF2, EHD4, MAFK, TGFBR2, RXRA, SART1,
BCL9L, SLC16A3, PHRF1, IRAK1, ANAPC2, SLC12A4, PNPLA6, NIBAN2, SNX33, ZDHHC5, RPS6KA4, MYO9B, ATXN7L3, CDC42BPB, SEC16A, SCAF1, ARHGEF11, CHMP4B, NDST1, UBE2Z, ACTN4, SPSB1, U2AF2, ARHGAP31, SUPT6H
